Organism: Homo sapiens
Source: Enrichr library DepMap CRISPR GeneDependency CellLines 2023
Set type: genes whose CRISPR knockout reduces the fitness of a cancer cell line
Resource: https://depmap.org/

Genes (407):
KIF22, STAT5B, CXADR, EEF1A1, MTRF1, EMC4, PKN2, H3C1, MLX, RSRC2, HSD3B1, BRD2, RALGPS1, EP300, OR4K1, URGCP, CLK2, PARL, ACSL3, GOT2, BAP1, INHBE, FERMT2, TIMM8A, UQCRQ,
ULK3, TEDC2, HOXC9, RRAGA, TXNDC17, GAGE12H, RASA4, NPM1, PIK3R4, SUCLA2, CCDC12, CLCC1, KMT2D, GGNBP2, FCGR1A, LLPH, COX5B, NDUFA6, ZFYVE27, FAM229A, MBTD1, FANCF, WDR48, COG2, NCOA4,
SCYL1, NUDT16L1, TTC9C, MED19, SNRPD3, SSBP3, PTK2, THAP7, ARHGEF33, GTSE1, AIFM1, CCDC43, CARM1, RANBP1, CACNB3, AKIRIN1, VPS54, ZNF658, ZDHHC18, TOR2A, DIP2B, EPC2, LGI1, TPH2, LIG1,
ATAD5, PIMREG, RCOR2, TAF4, OR6B1, TUBA1A, NSMCE1, FAAP20, TRIM43, C1QBP, ATP5ME, HNRNPA2B1, LIN9, SCAND1, LCE2C, CTXN1, LARP4, ZNF322, UBR5, NME2, ARPC2, THOC6, PKLR, UQCC1, SOCS3,
DNM3, VTI1B, TWF1, ZNF593, ATAD2, PIGW, BTBD7, HNRNPA1, H2AC7, FOSL1, ST13, UFM1, FOXO3, RSPH9, SCG5, MSL1, TAMALIN, ZNF217, CBY1, HNRNPA0, TXNDC9, RPL15, EPC1, RPRD1B, CYB5B,
TMEM41A, XKR7, CCDC93, ZZEF1, ZNF143, PPP1CC, NFATC2IP, RNF123, FAAP24, NDE1, NCKAP1, ZRANB2, CMC1, TMEM167A, BTAF1, WWTR1, REV3L, CS, TRIM9, JTB, LTAP1, CKS2, PPP1R3E, POGZ, GMNN,
TSC22D2, HOXC10, RTL8B, C2orf15, SRI, SETD5, COMMD8, PTPRC, GLRX3, ASF1B, PABIR1, OR4C46, SPTSSA, RPL6, PDE6C, HOXA11, ZMYND8, IQCB1, UCHL5, SLC35D1, ZBED11, HPS1, PRDM10, EHMT2, SUB1,
CEP131, KRTAP4-3, EEF1AKMT3, BNIP3, PPCS, SIX1, EAF1, ARPP19, RAB21, MTX2, RAB6A, RNF168, MZT2A, RGL4, TIPARP, RABL2A, YEATS2, P3H4, RPSA, ZFP69, LCE3A, ANP32E, H4C7, WDR36, CMIP,
MEIS1, NUP35, RPL13A, DNAJB6, KIF2C, POLE3, ATP5PO, CRYGD, HERPUD2, PDCD5, TCFL5, GPX8, RPL35A, METTL15, SEC23IP, COIL, C2orf76, EMC1, LTF, CUL2, NASP, JUN, MYLK2, PRKAG1, FZR1,
APIP, UBA5, AMY2A, CAB39, KLF16, RPRD2, LRRC37A2, FOLH1, PDCL2, TBC1D10C, DNAJA1, MPV17L2, ISYNA1, SUGP2, ZFC3H1, RAB1A, NPB, ARHGAP11A, PRRC2A, KRTAP9-6, GOLGA6B, SPAG4, CTAGE9, OTUD5, BIRC6,
CNOT11, FBXO42, SPRR1B, VPS4A, SCNM1, LCMT1, KPNA6, MARCHF9, KATNB1, OLA1, CEP97, PPA2, HOXC13, LTB4R, PDCD6IP, AKAP8L, SLC38A2, VDAC2, SLC25A41, EIF4H, FFAR4, LCE1F, TIMM17A, KPNA4, KCTD10,
LSM14A, NAA38, INTS4, TACC3, PPL, UNC50, CPAMD8, CSH2, LMOD1, ITGAV, TGFBRAP1, ARMC5, DDN, KIFBP, CIAO2A, RPS2, DDA1, OPALIN, INTS10, ARMH1, PAQR6, GOLGA6D, FGFR1, CENPX, POLQ,
KMT5B, OR4N2, P3H1, LARP1, H2AC25, COCH, MED7, LENG8, NFRKB, SPAG5, SLC25A5, TXNRD1, L3MBTL1, HSF1, LUC7L2, SEC62, RSAD1, MEIOC, ZEB2, FBXL6, RASL10A, PEX11B, GSDMD, PRPF39, AP4S1,
PCNP, SLC16A4, RPL7L1, PNISR, RPL21, PPIH, TMEM165, USP1, KIF18B, REST, CNGA1, HAPSTR1, TRIM61, KRT8, NISCH, FANCM, RPL23A, FAIM, NACA2, FEM1B, RPL36A, SUMO2, YME1L1, TSLIG2, TOX4,
KLHL11, EIF4E2, SCAF1, STARD7, SLC35B2, IMMT, C3orf38, DRG1, GOLGA6L6, DDX50, LOXL4, CERK, RRN3, PRCC, PIAS1, HMGN1, SMG1, MYG1, CYP27B1, SLC25A28, TAFAZZIN, ANKMY2, MRPL58, HAPLN2, TCERG1,
UBE2S, RBM10, OR7G2, KRT28, USE1, EIF5B, SCFD2, EPOP, UBE2V1, PTGES3, TOMM6, MT2A, RAB7A, WDR70, NDUFA13, SLC35G1, UBE2H, TM9SF4, CHCHD3, ZC3H3, ATP23, MT1X, EIF1AY, HYCC1, PEX1,
DIAPH3, RPS10, E2F7, H1-2, YWHAZ, EXTL2, DERL2

Set: CAL-72
